PMC2945029__F6
Homo sapiens, Harmonizome dataset PFOCR Pathway Figure Associations 2023

Pathways and networks related to chondrocyte proteins identified by proteomics as altered by GS and/or CS (Pathway Figure Optical Character Recognition, )

Study: PMC2945029
Link: https://pfocr.wikipathways.org/figures/PMC2945029__F6.html
Set type: pathway

Genes (11):
ACTB ANXA2 ANXA5 PDIA3 PGK1 GSTP1 ANXA1 SOD2 HSPB1 ALDOA PGAM1
